Transcription factor: Foxp3 (forkhead box P3)
Species: Mus musculus
Database: TFLink, small-scale evidence

Targets (12):
- Brca1 (breast cancer 1, early onset): chromatin immunoprecipitation assay, inferred by curator [GTRD, TRRUST]; PMID 29087512, 27924024, 23319807
- Ctla4 (cytotoxic T-lymphocyte-associated protein 4): inferred by curator [TRRUST]; PMID 29087512, 16873067, 17028180
- Erbb2 (erb-b2 receptor tyrosine kinase 2): inferred by curator [TRRUST]; PMID 29087512, 17570480
- Ifng (interferon gamma): chromatin immunoprecipitation assay, inferred by curator [GTRD, TRRUST]; PMID 29087512, 27924024, 17028180
- Il17a (interleukin 17A): inferred by curator [TRRUST]; PMID 29087512, 18434325
- Il2 (interleukin 2): chromatin immunoprecipitation assay, inferred by curator [GTRD, TRRUST]; PMID 16873067, 17028180, 27924024, 23275607, 29087512, 17922010
- Il22 (interleukin 22): inferred by curator [TRRUST]; PMID 25194055, 29087512
- Il2ra (interleukin 2 receptor, alpha chain): chromatin immunoprecipitation assay, inferred by curator [GTRD, TRRUST]; PMID 29087512, 27924024, 17028180
- Nfkb1 (nuclear factor of kappa light polypeptide gene enhancer in B cells 1, p105): chromatin immunoprecipitation assay, inferred by curator [GTRD, TRRUST]; PMID 27924024, 29087512, 20544860
- Opn1sw (opsin 1 (cone pigments), short-wave-sensitive (color blindness, tritan)): chromatin immunoprecipitation assay, inferred by curator [GTRD, TRRUST]; PMID 29087512, 27924024, 19014374
- Skp2 (S-phase kinase-associated protein 2): chromatin immunoprecipitation assay, inferred by curator [GTRD, TRRUST]; PMID 18008005, 29087512, 27924024
- Tnfrsf18 (tumor necrosis factor receptor superfamily, member 18): chromatin immunoprecipitation assay, inferred by curator [GTRD, TRRUST]; PMID 29087512, 27924024, 17028180
